RNF19A
Homo sapiens, miEAA, miRTarBase mature

microRNAs (3):
hsa-miR-615-3p, hsa-miR-33a-5p, hsa-miR-29c-3p
